# Ganglioside GT1b (d18:0/23:0)

Organism: Homo sapiens
Source: Harmonizome dataset HMDB Metabolites of Enzymes
Set type: metabolite
Association: protein-metabolite associations by manual literature curation
Measurement: association by literature curation

Genes (39):
PIGT, PIGG, PIGX, PLEKHA8, PIGL, PIGZ, PIGQ, PIGV, CD1C, CD1B, PIGA, CD1A, PIGC, GLTPD2, PIGP, CD1E, B3GALT5, GBA2, GBGT1, GM2A, PIGF, PIGH, GPAA1, B3GNT5, PIGB,
CPTP, CD1D, NPC2, PIGN, PLEKHA8P1, LBP, PIGM, PIGK, PIGW, PIGU, PIGO, PIGS, GLTP, PIGY

Link: http://www.hmdb.ca/metabolites/HMDB11971
